Organism: Homo sapiens
Source: miEAA, miRWalk GO mature

microRNAs (16):
- hsa-miR-877-3p
- hsa-miR-484
- hsa-miR-328-3p
- hsa-miR-21-5p
- hsa-miR-23b-3p
- hsa-miR-125b-5p
- hsa-miR-450a-5p
- hsa-miR-106b-3p
- hsa-miR-1260b
- hsa-miR-503-5p
- hsa-miR-181b-5p
- hsa-miR-10a-5p
- hsa-miR-15b-5p
- hsa-miR-93-3p
- hsa-miR-615-3p
- hsa-miR-30c-5p

microRNA set: GO0045716 positive regulation of low density lipoprotein particle receptor biosynthetic process
